Disease: rhabdoid cancer
Species: Saccharomyces cerevisiae S288C
Database: Alliance of Genome Resources disease annotations
Description: A childhood kidney neoplasm that is located in the kidney, liver, muscle, heart, lung, soft tissues, skin and central nervous system.
Identifier: DOID:3672
Synonyms: malignant rhabdoid tumour; rhabdoid sarcoma; rhabdoid tumor; rhabdoid tumors
Parent terms: is a childhood kidney cancer; is a Complex and Mixed Neoplasms
Child terms with annotated genes: atypical teratoid rhabdoid tumor (2)
Evidence codes: IEA electronic annotation

Associated genes (2):
- SFH1 (Sfh1p): implicated via orthology, IEA based on SMARCB1 (Hsa), Snr1 (Dme) | marker via orthology, IEA based on SMARCB1 (Hsa)
- SNF5 (Snf5p): implicated via orthology, IEA based on SMARCB1 (Hsa), Snr1 (Dme) | marker via orthology, IEA based on SMARCB1 (Hsa)
